microRNA set: CHD8
Species: Homo sapiens
Database: miEAA, NPInter mature

microRNAs (12):
hsa-miR-1249-3p, hsa-miR-216a-3p, hsa-miR-29a-5p, hsa-miR-29b-2-5p, hsa-miR-31-5p, hsa-miR-338-3p, hsa-miR-339-5p, hsa-miR-34a-3p, hsa-miR-34c-5p, hsa-miR-615-3p, hsa-miR-744-3p, hsa-miR-877-3p
